Disease: primary ciliary dyskinesia 26
Species: Mus musculus
Database: Alliance of Genome Resources disease annotations
Description: A primary ciliary dyskinesia that is characterized by autosomal recessive inheritance with inner and outer dynein arm defect, neonatal respiratory distress, recurrent upper and lower airway disease, bronchiectasis, and variable occurence of laterality defects and has material basis in homozygous or compound heterozygous mutation in the C21ORF59 gene on chromosome 21q22.
Identifier: DOID:0110627
Synonyms: CFAP298-RELATED DISORDERS; CILD26; primary ciliary dyskinesia 26 with or without situs inversus
Parent terms: is a primary ciliary dyskinesia
Evidence codes: IEA electronic annotation

Associated genes (1):
- Cfap298 (cilia and flagella associate protien 298): implicated via orthology, IEA based on CFAP298 (Hsa)
